GO term: adiponectin-activated signaling pathway
Species: Danio rerio
Database: Gene Ontology annotations
Description: The series of molecular signals initiated by adiponectin binding to its receptor on the surface of a cell, and ending with the regulation of a downstream cellular process, e.g. transcription.
Identifier: GO:0033211
Synonyms: adiponectin-mediated signalling pathway
Parent terms: is a hormone-mediated signaling pathway; is a cytokine-mediated signaling pathway
Aspect: biological process
Evidence codes: IBA biological aspect of ancestor

Genes annotated directly (1):
- adipor1a (adiponectin receptor 1a): involved in, IBA
